regulation of mitochondrial gene expression
Mus musculus, Gene Ontology annotations

Any process that modulates the frequency, rate or extent of mitochondrial gene expression. Gene expression is the process in which a gene's coding sequence is converted into a mature gene product (protein or RNA).

Identifier: GO:0062125
Parent terms: is a regulation of gene expression
Regulates: regulates mitochondrial gene expression
Child terms with annotated genes: regulation of mitochondrial translation (26); regulation of mitochondrial transcription (10)
Aspect: biological process
Evidence codes: IEA electronic annotation; ISO sequence orthology

Genes annotated directly (1):
- Rbfox2 (RNA binding protein, fox-1 homolog (C. elegans) 2): involved in, ISO; IEA

Further genes annotated to more specific terms (36):
- Trub2 (TruB pseudouridine (psi) synthase family member 2)
- Rpusd3 (RNA pseudouridylate synthase domain containing 3)
- Mtres1 (mitochondrial transcription rescue factor 1)
- Rpusd4 (RNA pseudouridylate synthase domain containing 4)
- Gm55359
- Prkaa1 (protein kinase, AMP-activated, alpha 1 catalytic subunit)
- Taco1 (translational activator of mitochondrially encoded cytochrome c oxidase I)
- Uqcc2 (ubiquinol-cytochrome c reductase complex assembly factor 2)
- Ddx3x (DEAD box helicase 3, X-linked)
- C1qbp (complement component 1, q subcomponent binding protein)
- Thap11 (THAP domain containing 11)
- Alkbh1 (alkB homolog 1, histone H2A dioxygenase)
- Mtg2 (mitochondrial ribosome associated GTPase 2)
- Mettl4 (methyltransferase 4, N6-adenosine)
- Slc6a6 (solute carrier family 6 (neurotransmitter transporter, taurine), member 6)
- Rmnd1 (required for meiotic nuclear division 1 homolog)
- Nsun3 (NOL1/NOP2/Sun domain family member 3)
- Mpv17l2 (MPV17 mitochondrial membrane protein-like 2)
- Lrpprc (leucine-rich PPR-motif containing)
- Malsu1 (mitochondrial assembly of ribosomal large subunit 1)
- Nfat5 (nuclear factor of activated T cells 5)
- Kat8 (K(lysine) acetyltransferase 8)
- Kansl1 (KAT8 regulatory NSL complex subunit 1)
- Coa3 (cytochrome C oxidase assembly factor 3)
- Ngrn (neugrin, neurite outgrowth associated)
- Mettl8 (methyltransferase 8, methylcytidine)
- Mterf3 (mitochondrial transcription termination factor 3)
- Cdk5rap1 (CDK5 regulatory subunit associated protein 1)
- Kansl3 (KAT8 regulatory NSL complex subunit 3)
- Sirt3 (sirtuin 3)
- Fastkd3 (FAST kinase domains 3)
- Tefm (transcription elongation factor, mitochondrial)
- Mtg1 (mitochondrial ribosome-associated GTPase 1)
- Trmt10c (tRNA methyltransferase 10C, mitochondrial RNase P subunit)
- Fastkd2 (FAST kinase domains 2)
- Shmt2 (serine hydroxymethyltransferase 2 (mitochondrial))
